# vacuole fission

Organism: Candida albicans SC5314
Source: Gene Ontology annotations
Aspect: biological process
Evidence codes: IEA electronic annotation

The division of a vacuole within a cell to form two or more separate vacuoles.

Genes annotated directly (1):
- DNM1 (dynamin-related GTPase): acts upstream of or within, IEA

Identifier: GO:0140572
Parent terms: is a organelle fission
